Organism: Homo sapiens
Source: Harmonizome dataset COSMIC Cell Line Gene CNV Profiles
Set type: cell line
Association: gene-cell line associations by copy number variation of gene across cell lines
Measurement: copy number variation by microarray

High copy number (120):
HSD17B12, ACCS, C11orf96, ACCSL, ALKBH3, PRDM11, SEC14L1P1, LOC221122, EXT2, CD82, ALX4, SYT13, BMAL1, RASSF10, TEAD1, MICAL2, PARVA, SCARNA16, ABCG4, NHERF4, CBL, HINFP, THY1, DRC12, NLRX1,
MCAM, USP2, MFRP, NECTIN1, RNF26, C2CD2L, LOC649133, POU2F3, H2AX, ARHGEF12, BUD13, DPAGT1, TRIM29, TLCD5, DKK3, UBASH3B, VPS11, HYOU1, USP47, CRTAM, BCL9L, CENATAC, SLC37A4, OAF, LOC100131626,
FOXR1, MIR4492, DDX6, TRAPPC4, RPS25, UPK2, MIR3656, JHY, RPL23AP64, HMBS, CXCR5, IFT46, TREH, PHLDB1, TMEM25, KMT2A, TTC36, ARCN1, MSANTD4, CUL5, ACAT1, ALKBH8, SLC35F2, LOC643923, SLN,
CWF19L2, ELMOD1, GUCY1A2, GRIA4, RAB39A, ATM, C11orf65, ZC3H12C, NPAT, RDX, C11orf87, EXPH5, POGLUT3, DDX10, ARHGAP42, CNTN5, MIR3920, PGR, TRPC6, LOC101054525, WTAPP1, DCUN1D5, MMP1, MMP13, MMP12,
MMP10, ANGPTL5, MMP8, MMP3, DYNC2H1, MMP27, CEP126, YAP1, BIRC2, BIRC3, TMEM123, MMP20, CFAP300, MMP7, IGHG1, IGHE, IGHD, ADAM6, FAM30A, LINC00226

Low copy number (7):
LRRC37A4P, LRRC37A3, ARL17A, DEFA10P, CNTNAP3B, CFHR3, CFHR1

Set: SF268
